GOBP_NEGATIVE_REGULATION_OF_DNA_TEMPLATED_TRANSCRIPTION_INITIATION
Mus musculus, MSigDB 2026.2.Mm, GO biological process

negative regulation of DNA-templated transcription initiation

Exact source: GO:2000143

Members (9):
- Sumo1 (small ubiquitin-like modifier 1)
- Thra (thyroid hormone receptor alpha)
- Ctnnbip1 (catenin beta interacting protein 1)
- Zfp451 (zinc finger protein 451)
- Hey2 (hairy/enhancer-of-split related with YRPW motif 2)
- Hmgb1 (high mobility group box 1)
- Zfp473 (zinc finger protein 473)
- Morc1 (microrchidia 1)
- Myc (Myc proto-oncogene, bHLH transcription factor)
